pericentriolar material (GO:0000242)
Drosophila melanogaster, FlyEnrichr library GO Cellular Component 2018

Set type: genes annotated to a Gene Ontology cellular component

Genes (13):
Cp190 spd-2 Nin asl gammaTub23C cnn Cep97 BBS4 Rcd6 jub Sas-4 dila tacc
